Gene list: ELP3
Species: Homo sapiens
Database: Harmonizome dataset Pathway Commons Protein-Protein Interactions
Description: elongator acetyltransferase complex subunit 3. ELP3 is the catalytic subunit of the histone acetyltransferase elongator complex, which contributes to transcript elongation and also regulates the maturation of projection neurons (Creppe et al., 2009 [PubMed 19185337]).[supplied by OMIM, Apr 2009] (NCBI Entrez Gene Database, 55140)
Link: http://www.ncbi.nlm.nih.gov/gene/55140
Set type: interacting protein
Association: protein-protein associations from low-throughput or high-throughput protein-protein interaction data
Measurement: association by data aggregation

Genes (26):
MMS19, WRNIP1, SMURF1, CIAO1, HNF4A, RECQL, UBC, NFKBIA, ELP2, ELP1, CIAO2B, H3C15, H3C2, ELP6, SNRNP200, DCP2, CTDP1, H4C6, ELP5, MAPK14, PCNA, SMAD1, ELP4, POLR2A, TP53RK,
CENPV
